Pathway: cholesterol biosynthesis III (via desmosterol)
Species: Homo sapiens
Database: HumanCyc, ConsensusPathDB

Genes (13):
CYP51A1, DHCR24, DHCR7, EBP, FDFT1, HSD17B7, LBR, LSS, MSMO1, NSDHL, SC5D, SQLE, TM7SF2
